Set: MIER2
Species: Homo sapiens
Database: Enrichr library Enrichr Submissions TF-Gene Coocurrence
Set type: genes that most often occur with a transcription factor in gene lists submitted by users
Resource: http://amp.pharm.mssm.edu/Enrichr

Genes (299):
TINAGL1, EPN1, MAP2K2, NDUFS7, FEM1C, INF2, CAMTA2, NCLN, AURKB, VARS1, CHD6, SF3A2, DNMT3A, SCAMP4, WDR18, INTS1, RAI1, CLUH, COL4A2, ATAD3A, MUM1, MELTF, JUP, CIC, PALM,
SMIM29, ZMYND8, FOXP1, RUNX1, PIAS4, ATP13A1, SGTA, TLE5, CNN2, TSC22D1, QSOX1, HIVEP3, PIK3R2, NUP210, CDC42BPB, SLC25A22, DOT1L, FOS, KLF6, IER2, TNFRSF12A, TCF3, BAIAP2, GATAD2A, AP2A1,
SLC1A5, EFNA2, MYO1C, CIRBP, GRN, RCC2, ITPK1, SERPINB8, CACNA1A, SAMD4A, TXNIP, MED16, ZFHX3, ZYX, ELL, MRPS7, HDAC4, CCND2, ZC3H3, PKM, WIZ, SRCAP, PRG2, ADRM1, NEURL1,
KHSRP, SSBP4, ALDOA, NOL6, ARID3A, NOTCH1, DNPEP, GPI, DOHH, HMG20B, MNT, ABCB1, NPPC, CSNK1E, ASB6, GPX4, FOSL2, TMEM259, RNF44, AHDC1, BCL3, BSG, THOP1, MYC, PXDN,
DUSP6, SBNO2, RHBDF2, EHD1, PTP4A3, NFIC, MRPS12, CEBPB, DLGAP4, LTBP4, NPDC1, PPP2R1A, PRRC2B, HOOK2, FANCA, MIDN, CAPN15, DDR2, ID1, NOTCH3, DDIT4, E2F1, HHAT, ITM2C, COLEC11,
FBRSL1, PIEZO1, ARHGDIA, PIGQ, RAPGEF1, PAK4, ID3, PIM3, GSE1, FASTK, LDLR, SGK1, TIAM1, PDPK1, CYTH1, MRPL41, SH3GL1, STRN4, POLR2E, PLAGL2, SPPL2B, PCYT2, LGALS1, FZR1, PLXND1,
CELSR1, TLE2, DAB2IP, LENG8, IRS2, MAPK8IP3, POLR1G, RARA, SH3GLB2, PHC2, CSNK1G2, CDC34, POLRMT, GPC1, PER1, PRNP, BTG2, SREBF1, KDM6B, UBE2O, COL5A1, CCND1, OSBPL5, MYO18A, GAA,
MINK1, PTBP1, DAPK3, SBF1, NR1H2, SOCS3, MLF2, NR5A1, PDLIM7, TMEM184B, AGRN, GADD45B, PKN1, TNK2, STK11, DPYSL2, ZFP36L1, RAB40C, POLR1B, ACTN1, PLXNB2, HSPB1, MYO9B, EPHA2, JUN,
MLLT1, FBXW5, KLF16, FADS1, MKNK2, SEMA4B, FASN, NCOA3, ACTB, EEF2, COL18A1, ANKRD52, CITED2, RNF126, LMNA, SMARCA4, BCL2L11, JAG1, JUND, RFX1, CTDSP2, EGR1, ETS2, TNIP1, CLSTN1,
FURIN, ATP5F1D, VPS37B, FKBP8, RARG, NFIX, PLEC, PLXNA1, MICAL2, FSCN1, ZBTB7A, MYH9, H2AX, ABR, CLIP2, RHOB, FLNB, TNRC18, MFGE8, PIP5K1C, HMGA1, PRKCSH, CHD7, DDOST, DUSP1,
PITRM1, PDXK, SLC2A1, PTPRS, NCOR2, MED25, PRKD2, BCL9L, LRP1, SOX4, SLC9A1, GNA11, POLD1, LYPLA2, REXO1, ARRDC2, BTBD2, PTPRF, BHLHE40, ENO1, GDF15, LDB1, SRC, LRIG1, EEIG1,
MBD3, VEGFA, MRTFA, KMT2B, GIT1, ABCA7, CC2D1A, PLD3, SRM, SH3PXD2A, CDKN1A, TRAF3, KDM4B, HOOK1, NAPSA, TTYH3, AHNAK, PIGU, LAMC1, MIB2, JUNB, PTDSS2, FOXP4, PLPP2
